Disease: autosomal dominant nonsyndromic deafness 3B
Species: Mus musculus
Database: Alliance of Genome Resources disease annotations
Description: An autosomal dominant nonsyndromic deafness that has material basis in mutation in the GJB6 gene on chromosome 13q12.
Identifier: DOID:0110565
Synonyms: autosomal dominant deafness 3B; AUTOSOMAL DOMINANT NONSYNDROMIC HEARING LOSS 3B; DFNA3B
Parent terms: is a autosomal dominant nonsyndromic deafness
Evidence codes: IEA electronic annotation

Associated genes (1):
- Gjb6 (gap junction protein, beta 6): implicated via orthology, IEA based on GJB6 (Hsa)
